Category: Ribosome: other
Species: Caenorhabditis elegans
Database: WormCat

Genes (13):
utp-11, C11D2.7, dao-5, C34E10.10, smi-1, C46H11.2, dbr-1, C25G4.3, erfa-1, gcn-1, C48B6.2, scbp-2, Y82E9BR.18
